# dUDP biosynthetic process

Organism: Xenopus tropicalis
Source: Gene Ontology annotations
Aspect: biological process
Evidence codes: IBA biological aspect of ancestor

The chemical reactions and pathways resulting in the formation of dUDP, deoxyuridine diphosphate (2'-deoxy-5'-uridylyl phosphate).

Genes annotated directly (2):
- cmpk2 (cytidine monophosphate (UMP-CMP) kinase 2, mitochondrial): involved in, IBA
- dtymk (deoxythymidylate kinase): involved in, IBA

Identifier: GO:0006227
Synonyms: dUDP anabolism; dUDP biosynthesis; dUDP formation; dUDP synthesis
Parent terms: is a deoxyribonucleoside diphosphate biosynthetic process; is a pyrimidine deoxyribonucleoside diphosphate biosynthetic process; is a pyrimidine deoxyribonucleotide biosynthetic process; is a dUDP metabolic process
